Relations of Homo sapiens LRATD1 in curated interaction databases, through Pathway Commons

LRATD1 interacts with ARHGEF5 (IntAct/BioGRID) [PMID 32296183]; ATXN10 (IntAct) [PMID 32814053]; BAG3 (BioGRID) [PMID 23824909]; CYGB (IntAct/BioGRID) [PMID 32296183]; FIGNL1 (BioGRID) [PMID 33961781]; NMT1 (BioGRID) [PMID 33961781]; NMT2 (BioGRID) [PMID 33961781].